Organism: Homo sapiens
Source: Harmonizome dataset GO Biological Process Annotations 2023
Set type: biological process
Association: gene-biological process associations from curated gene annotations
Measurement: association by literature curation

Genes (4):
EDNRA EDN1 EDN3 EDN2

Gene list: artery smooth muscle contraction
A process in which force is generated within smooth muscle tissue, resulting in a change in muscle geometry. This process occurs in the artery. Force generation involves a chemo-mechanical energy conversion step that is carried out by the actin/myosin complex activity, which generates force through ATP hydrolysis. The artery is a vessel carrying blood away from the heart. (Gene Ontology, GO_0014824)
Link: http://amigo.geneontology.org/amigo/term/GO_0014824
